box H/ACA snoRNA binding (GO:0034513)
Mus musculus, miEAA, GO Annotations indirect mature

microRNAs (20):
- mmu-miR-3470b
- mmu-miR-340-5p
- mmu-miR-501-5p
- mmu-miR-291a-3p
- mmu-miR-302d-3p
- mmu-miR-294-3p
- mmu-miR-5127
- mmu-miR-295-3p
- mmu-miR-434-3p
- mmu-miR-3110-5p
- mmu-miR-150-5p
- mmu-miR-5125
- mmu-miR-378a-3p
- mmu-miR-302b-3p
- mmu-miR-1971
- mmu-miR-3087-3p
- mmu-miR-105
- mmu-miR-1896
- mmu-miR-1981-5p
- mmu-miR-302a-3p
